CTA-14H9.5
Homo sapiens, miEAA, NPInter precursor

microRNAs (5):
hsa-mir-150, hsa-mir-194-2, hsa-mir-196a-2, hsa-mir-320a, hsa-mir-421
